Organism: Homo sapiens
Source: ChEA3 tissue library, upper GI
Content: genes co-expressed with the factor in samples of this tissue

Co-expressed genes (300):
C22orf15, SINHCAFP1, RP11-288G3.3, CAPSL, MAP6D1, MEF2B, PTTG2, PPIAL4F, RSPH9, CFAP161, SPMIP6, DRC2, ZSCAN1, C11orf16, RP11-454H13.1, RPL12P8, RLN2, TCP11, RP11-365H23.1, IFT70A, RPL23AP57, IRX3, C7orf57, RP11-330L19.1, SPAG1,
TEKT3, SPATA6, RP11-538P18.1, KIF19, RPLP2P1, TM7SF2, IGFL1, LRRC10B, RGS22, SERPINI2, PSENEN, TEKT2, CFAP276, FBXW9, ZFHX2, WDR54, CLXN, AC097523.1, CTD-3193K9.1, AC008264.4, CIMIP1, RP11-336N8.3, DYNLRB2, RPS20P4, PLAC8,
SMIM22, ALOX15, RPL35P5, HLA-H, AL928654.7, LRRC23, FAM86JP, WNT4, ALG1L1P, SCFD2, CRIP1, SNX24, RPSAP12, CCDC170, SUGCT, TMEM231, DNAI1, RP11-229A12.2, AC006539.2, SOX2, RPS26P15, ZMYND10, PEMT, SPATA18, TEKT1,
TPPP3, MNMIP1, TLCD4-RWDD3, NME5, CHST9, AC127070.1, SPAG6, AGBL4, HDAC11, H2BC16P, CCDC78, NMU, GRAMD1C, CPEB3, CFAP90, RP13-235E23.1, KNDC1, CHMP1A, MORN2, AKAP7, AK9, EPB41L4B, RP11-134K1.2, RP11-467J12.4, RPL12P35,
NEBL, SCGB2A1, ANKRD65, ANKRD66, DPY19L1, TBC1D31, ENDOG, C11orf65, SNTN, MRPL34, ROPN1L, CIMAP1B, CLDN10, NUDC, PYGO2, CIMIP2A, ARMC3, FBXL6, UPK2, RSPH1, LDLRAD1, UQCC5, TMEM37, B3GAT3, CAPS,
DEUP1, RP11-299L17.1, RPL34P27, ZNF85, GS1-393G12.13, CPVL, AC016712.1, CFAP126, CD19, AGR3, RP11-490K7.1, DTHD1, RP11-244J10.1, FANK1, ABCA13, ERICH3, DRC3, RPS3AP22, HOATZ, BBOF1, MAP9, RP11-691N7.6, CIMAP3, CA11, CFAP298,
MT1F, KLHL17, C11orf52, UBXN10, PIH1D1, SLC29A3, PIH1D2, CFAP210, RP11-51L5.2, TAF1A, CES4A, BNIP3P1, SPATS1, CFAP44, CCDC181, LRRC71, ZBBX, BUD31, MTFR1, RP5-994D16.12, CAPNS2, DRC1, SH2D4A, CCNA1, DPM3,
ZIC1, S100A6, CA8, POLR2L, CDS1, RFX2, IGF2, PARS2, RAPGEF4, RP11-162A23.5, HOXC11, DRC7, CMTM7, CAPN12, DBF4B, CCDC17, B9D1, SNRPGP15, TMEM132C, CD164L2, HMGN3, ZNF296, MAPK15, RP11-57C13.5, RP11-228M15.1,
TMEM190, RP13-104F24.1, DYNLT4, ODAD2, MYO3A, RP11-361M4.1, DEFB1, EFHC1, SLC1A1, CCDC190, DAW1, CETN2, TEKT4, RAB36, AC026348.1, RABL2A, NEK5, NUCB2, HYDIN, LCA5L, NTRK1, PGP, RPL7AP11, RPL34P6, PSMG1,
CES1, LRRIQ1, DLEC1, RSPH10B, LAMTOR4, C19orf33, APOO, DNAH7, CCDC136, PNKD, ATP5IF1, RBMY2FP, IPMK, TMEM174, EVL, HSPE1P25, DNAAF1, IRAG2, C1orf50, EGLN1, DNAH9, ZNF32, CELA3B, RP11-501M7.1, ADGB,
JTB, NAA20, SAMD15, OR7E162P, TIPE1, TESMIN, SLC27A2, PPP1R14C, STYXL2, NPM1P52, CCDC33, RP11-481N16.1, WHRN, MORN5, RP11-175P19.2, CLINT1, TSR3, MAT1A, DNAH10, ATP6V1H, CIB4, MORN1, RPL37P2, KDM8, IFT81,
PRPF18, BEST4, ZNF859P, RAB11A, KATNBL1P6, RPS3AP47, FXYD3, KIF27, CFAP95, CFAP100, CFAP144, ZNF599, RP1, ZBED11, AGGF1P8, PIPSL, CFAP47, RP11-367G18.2, UQCR10, CFAP91, AADAC, RP11-444E17.6, IRAK1BP1, DRC12, KATNB1

Transcription factor: FOXJ1 (forkhead box J1)
